# multiple epiphyseal dysplasia 1

Organism: Rattus norvegicus
Source: Rat Genome Database disease ontology annotations
Evidence codes: ISO sequence orthology

A multiple epiphyseal dysplasia that has material basis in heterozygous mutation in the COMP gene on chromosome 19p13.

Genes annotated directly (2):
- Col1a1 (collagen type I alpha 1 chain): ISO from ClinVar PMID:25741868
- Comp (cartilage oligomeric matrix protein): ISO from OMIM; ISO from ClinVar PMID:11968079; ISO from CTD PMID:7670472

Identifier: DOID:0070303
Synonyms: EDM1; MED1; multiple epiphyseal dysplasia, cartilage oligomeric matrix protein related; multiple epiphyseal dysplasia, COMP-related; MULTIPLE EPIPHYSEAL DYSPLASIA TYPE 1; polyepiphyseal dysplasia type 1
Parent terms: is a autosomal dominant disease; is a multiple epiphyseal dysplasia
